Organism: Homo sapiens
Source: DisGeNET, all sources
Class: Sign or Symptom

Score below 0.1, mostly text-mined (69):
CFTR GCG AGA BCHE CCK CRP CSN2 TYMP IL6 RET SCN5A TNF TTR ACAD8 FOXP3 EHMT1 NLRP3 C1orf210 ADH1C ALB XIAP ARSD OPN1SW CHGA CSF3
CYP2C9 CYP2E1 DPP4 DRD2 DRD3 EGF GAST GHSR GLA GLP1R GNB3 HLA-B IL2 IL6R IL10 LEP LTBP3 LYZ MCAM MRC1 PRDX1 PYY SLC6A8 SRY HNF1A
VIPR2 ABCB11 FHL5 NR1I3 SCO2 ABCC5 AKR1A1 SLCO1B1 TNFRSF13B SMUG1 UGT1A8 UGT1A6 UGT1A9 FEV RCBTB1 GER GOLGA6A ZGLP1 MICA

Disease: Gastrointestinal symptom
UMLS: C0426576
